ATC Code C01C
Homo sapiens, Enrichr library MAGMA Drugs and Diseases

Set type: genes mapped to variants associated with a trait
Resource: https://github.com/nybell/drugsets/tree/main/DATA/GENESETS

Genes (19):
- ALDH1A1 (aldehyde dehydrogenase 1 family member A1)
- ALOX15 (arachidonate 15-lipoxygenase)
- CYP1A2 (cytochrome P450 family 1 subfamily A member 2)
- CYP2C19 (cytochrome P450 family 2 subfamily C member 19)
- CYP3A4 (cytochrome P450 family 3 subfamily A member 4)
- EHMT2 (euchromatic histone lysine methyltransferase 2)
- HIF1A (hypoxia inducible factor 1 subunit alpha)
- HSD17B10 (hydroxysteroid 17-beta dehydrogenase 10)
- KDM4E (lysine demethylase 4E)
- MAPT (microtubule associated protein tau)
- PDE3A (phosphodiesterase 3A)
- PDE3B (phosphodiesterase 3B)
- PDE4B (phosphodiesterase 4B)
- PLK1 (polo like kinase 1)
- POLI (DNA polymerase iota)
- THRB (thyroid hormone receptor beta)
- TNF (tumor necrosis factor)
- USP1 (ubiquitin specific peptidase 1)
- VDR (vitamin D receptor)
